Organism: Homo sapiens
Source: Gene Ontology annotations
Aspect: molecular function
Evidence codes: IBA biological aspect of ancestor; IDA direct assay

Genes annotated directly (2):
- GRM8: enables, IBA
- GRM7: enables, IDA PMID:9144652; IDA PMID:9473604; IBA

GO term: group III metabotropic glutamate receptor activity
A G protein-coupled receptor that is activated by L-AP-4 and inhibits adenylate cyclase activity.
Identifier: GO:0001642
Parent terms: is a adenylate cyclase inhibiting G protein-coupled glutamate receptor activity
